Gene set: FEELING GUILTY
Species: Homo sapiens
Database: Enrichr library GWAS Catalog 2025
Set type: genes mapped to variants associated with a trait
Resource: https://www.ebi.ac.uk/gwas

Genes (20):
ACBD4, H4C6, H3C2, TLR4, TMPRSS5, GOSR2, ELAVL2, CELF4, WDCP, BMAL1, HACE1, SCGN, TTC12, TRIM39-RPP21, CNTNAP5, ASTN2, KLHL29, HFE, SLC17A4, PRKCA
